# MP_INCREASED_FLUID_INTAKE

Organism: Mus musculus
Source: MSigDB 2026.2.Mm, Mammalian Phenotype Ontology

increase in the total amount of fluid taken in over time when compared to the normal state

Members (100):
Ace Adcy6 Afmid Agpat2 Agt Agtr1a Agtr2 Akr1b1 Alk Alkal2 Apoe Aprt Aqp2 Aqp3 Atp6v0a4 Avp Avpr2 Bscl2 Cacna1c Cckbr Ccl2 Ccl3 Ccr2 Ccr5 Cd63
Cdk4 Cep290 Chrm3 Cldn17 Cln3 Col4a4 Ctsa Dbnl Drd2 Elapor1 Epm2a Eps8 Faah Fgf10 Frrs1 Fxyd4 Gdf15 Gfra2 Glis2 Gm26330 Grin1 Grn Hif1an Hprt1 Htr1b
Ins2 Irs2 Itpr3 Kcnj1 Lclat1 Lepr Manf Mapt Mark4 Mchr1 Mtss1 Myo7a Nedd4l Nos1 Npr3 Npy1r Npy2r Npy4r Nr1h4 Pdss2 Pomc Pparg Psap Ren1 Scarb2
Scd1 Sctr Scube3 Sirt1 Slc12a1 Slc14a1 Slc14a2 Slc16a10 Slc29a1 Slc2a9 Slc5a2 Slc6a1 Synm Taok2 Tgfb1 Trpv1 Trpv5 Ube2j1 Umod Unc5c Unc79 Uox Vamp8 Vdr Wnt10a

Exact source: MP:0011941
